Organism: Homo sapiens
Source: DSigDB
Evidence: PubChem bioassay activity

Targets (9):
- HIF1A (hypoxia inducible factor 1 subunit alpha): Potency 1.9953 uM
- CYP2C9 (cytochrome P450 family 2 subfamily C member 9): Potency 1.0 uM
- AR (androgen receptor): AR Potency (uM) 66.0744 uM
- POLK (DNA polymerase kappa): Potency 0.2378 uM
- CYP1A2 (cytochrome P450 family 1 subfamily A member 2)
- ESR1 (estrogen receptor 1): Ratio Potency (uM) 21.9045 uM; Potency 24.5803 uM; Potency 26.8325 uM; Ratio Potency (uM) 27.8549 uM
- AHR (aryl hydrocarbon receptor): AhR Potency (uM) 31.0171 uM; AhR Potency (uM) 46.7771 uM; Potency 61.1927 uM
- ALOX15 (arachidonate 15-lipoxygenase): Potency 1.5849 uM
- NFE2L2 (NFE2 like bZIP transcription factor 2): Ratio Potency (uM) 11.7499 uM

Compound: Quercetin dihydrate
